Disease: Loeys-Dietz syndrome 2
Species: Xenopus laevis
Database: Alliance of Genome Resources disease annotations
Description: A Loeys-Dietz syndrome that has material basis in heterozygous mutation in the TGFBR2 gene on chromosome 3p24.
Identifier: DOID:0070234
Synonyms: AAT3; familial thoracic aortic aneurysm 3; LDS2; Loeys-Dietz Syndrome, Type 2; Loeys-Dietz Syndrome, Type 2b; Marfan syndrome/Loeys-Dietz syndrome/familial thoracic aortic aneurysms and dissections
Parent terms: is a Loeys-Dietz syndrome; is a thoracic aortic aneurysm
Evidence codes: IEA electronic annotation

Associated genes (2):
- tgfbr2.L (transforming growth factor beta receptor 2 L homeolog): implicated via orthology, IEA based on TGFBR2 (Hsa)
- tgfbr2.S (transforming growth factor beta receptor 2 S homeolog): implicated via orthology, IEA based on TGFBR2 (Hsa)
